Organism: Xenopus laevis
Source: Xenbase phenotype annotations

Genes whose perturbation gives this phenotype (4):
- nog.L (noggin L homeolog): mRNA injection PMID:26973133
- nog.S (noggin S homeolog): mRNA injection PMID:26973133
- nog4.L (noggin 4 L homeolog): morpholino injection PMID:26973133
- nog4.S (noggin 4 S homeolog): morpholino injection PMID:26973133

Phenotype: abnormal development of head
An abnormal development of the head.
Identifier: XPO:0131781
